Organism: Homo sapiens
Source: miEAA, NPInter precursor

microRNAs (2):
- hsa-mir-222
- hsa-mir-26a-1

microRNA set: TRAP1
